Disease: retinitis pigmentosa 30
Species: Homo sapiens
Database: GenCC gene-disease validity submissions
Identifier: MONDO:0011935

Genes (1):
- FSCN2 (fascin actin-bundling protein 2, retinal): limited (autosomal dominant, Labcorp Genetics (formerly Invitae)) PMID:11527955 PMID:16043865; limited (autosomal dominant, G2P) PMID:11527955 PMID:18450588; limited (autosomal dominant, PanelApp Australia) PMID:11527955 PMID:16043865

Shown not to apply (1):
- FSCN2 : disputed evidence (autosomal dominant, Ambry Genetics)
